GO0060252 positive regulation of glial cell proliferation
Mus musculus, miEAA, miRWalk GO mature

microRNAs (6):
mmu-miR-181a-5p mmu-miR-223-3p mmu-miR-301b-3p mmu-miR-324-3p mmu-miR-541-5p mmu-miR-9-5p
